Organism: Homo sapiens
Source: Enrichr library PheWeb 2019
Set type: genes mapped to variants associated with a trait
Resource: http://pheweb.sph.umich.edu/

Genes (11):
- TENM2 (teneurin transmembrane protein 2)
- ZBTB7C (zinc finger and BTB domain containing 7C)
- PDE1C (phosphodiesterase 1C)
- TRPS1 (transcriptional repressor GATA binding 1)
- ANKRD28 (ankyrin repeat domain 28)
- ACOXL (acyl-CoA oxidase like)
- CLLU1 (chronic lymphocytic leukemia up-regulated 1)
- LRRIQ3 (leucine rich repeats and IQ motif containing 3)
- ZIM2 (zinc finger imprinted 2)
- ZBTB14 (zinc finger and BTB domain containing 14)
- THSD7B (thrombospondin type 1 domain containing 7B)

Gene list: Spontaneous ecchymoses
